Organism: Mus musculus
Source: Enrichr library MGI Mammalian Phenotype Level 4 2024
Set type: genes associated with a phenotype
Resource: http://www.informatics.jax.org/

Genes (64):
- Abcd2 (ATP-binding cassette, sub-family D member 2)
- Avil (advillin)
- Bax (BCL2-associated X protein)
- Bdnf (brain derived neurotrophic factor)
- Cacna1s (calcium channel, voltage-dependent, L type, alpha 1S subunit)
- Camsap3 (calmodulin regulated spectrin-associated protein family, member 3)
- Cd86 (CD86 antigen)
- Dll3 (delta like canonical Notch ligand 3)
- Dst (dystonin)
- Dynlrb1 (dynein light chain roadblock-type 1)
- Egfr (epidermal growth factor receptor)
- Egr3 (early growth response 3)
- Erbb2 (erb-b2 receptor tyrosine kinase 2)
- Erbb3 (erb-b2 receptor tyrosine kinase 3)
- Etv1 (ets variant 1)
- Fkbp8 (FK506 binding protein 8)
- Gdap1 (ganglioside-induced differentiation-associated-protein 1)
- Glrb (glycine receptor, beta subunit)
- Hoxb13 (homeobox B13)
- Hoxb8 (homeobox B8)
- Hrk (harakiri, BCL2 interacting protein (contains only BH3 domain))
- Islr2 (immunoglobulin superfamily containing leucine-rich repeat 2)
- Kmt2a (lysine (K)-specific methyltransferase 2A)
- Lemd2 (LEM domain containing 2)
- Lgals1 (lectin, galactose binding, soluble 1)
- Lifr (LIF receptor alpha)
- Map3k12 (mitogen-activated protein kinase kinase kinase 12)
- Psap (prosaposin)
- Ndn (necdin, MAGE family member)
- Nefl (neurofilament, light polypeptide)
- Neurog2 (neurogenin 2)
- Ngf (nerve growth factor)
- Ngfr (nerve growth factor receptor (TNFR superfamily, member 16))
- Noto (notochord homeobox)
- Npr2 (natriuretic peptide receptor 2)
- Nrg1 (neuregulin 1)
- Nrp1 (neuropilin 1)
- Nsun2 (NOL1/NOP2/Sun domain family member 2)
- Ntf3 (neurotrophin 3)
- Ntf5 (neurotrophin 5)
- Numb (NUMB endocytic adaptor protein)
- Olig2 (oligodendrocyte transcription factor 2)
- Osm (oncostatin M)
- Pax3 (paired box 3)
- Pikfyve (phosphoinositide kinase, FYVE type zinc finger containing)
- Pou4f1 (POU domain, class 4, transcription factor 1)
- Pmp22 (peripheral myelin protein 22)
- Rab23 (RAB23, member RAS oncogene family)
- Rap1gds1 (RAP1, GTP-GDP dissociation stimulator 1)
- Rb1 (RB transcriptional corepressor 1)
- Sema3a (sema domain, immunoglobulin domain (Ig), short basic domain, secreted, (semaphorin) 3A)
- Shc2 (SHC (Src homology 2 domain containing) transforming protein 2)
- Slk (STE20-like kinase)
- Sox10 (SRY (sex determining region Y)-box 10)
- Tcof1 (treacle ribosome biogenesis factor 1)
- TP53BP2
- Traf4 (TNF receptor associated factor 4)
- Trappc9 (trafficking protein particle complex 9)
- Tulp3 (TUB like protein 3)
- Uchl1 (ubiquitin carboxy-terminal hydrolase L1)
- Uchl3 (ubiquitin carboxyl-terminal esterase L3 (ubiquitin thiolesterase))
- Uncx (UNC homeobox)
- Vac14 (Vac14 homolog (S. cerevisiae))
- Zic2 (zinc finger protein of the cerebellum 2)

Gene list: Abnormal Dorsal Root Ganglion Morphology MP:0000961
